Organism: Danio rerio
Source: Gene Ontology annotations
Aspect: biological process
Evidence codes: IBA biological aspect of ancestor

Genes annotated directly (1):
- gosr1 (golgi SNAP receptor complex member 1): involved in, IBA

GO term: inter-Golgi cisterna vesicle-mediated transport
The directed movement of substances from one Golgi cisterna to another, mediated by small transport vesicles.
Identifier: GO:0048219
Synonyms: inter-Golgi cisterna transport
Parent terms: is a intra-Golgi vesicle-mediated transport
